Relations of Homo sapiens TRPA1 in curated interaction databases, through Pathway Commons

TRPA1 interacts with AKAP5 (BioGRID) [PMID 18701070]; CYLD (BioGRID) [PMID 16500080]; HUWE1 (IntAct/BioGRID) [PMID 30021884].